NCI-H1105
Homo sapiens, Harmonizome dataset COSMIC Cell Line Gene CNV Profiles

disease: carcinoma; classic small cell lung cancer (lung primary) (Cell Line Ontology, CLO_0007981)

Set type: cell line
Association: gene-cell line associations by copy number variation of gene across cell lines
Measurement: copy number variation by microarray

Low copy number (3):
- SIL1 (SIL1 nucleotide exchange factor)
- ATRX (ATRX chromatin remodeler)
- CTNNA1 (catenin alpha 1)
